# A443654

Organism: Homo sapiens
Source: DSigDB
Evidence: kinase inhibitor profiling, LINCS panel

Targets (104):
- AAK1 (AP2 associated kinase 1): 1.8% of control activity at 10uM
- AKT1 (AKT serine/threonine kinase 1): 1.8% of control activity at 10uM
- AKT2 (AKT serine/threonine kinase 2): 3.2% of control activity at 10uM
- AKT3 (AKT serine/threonine kinase 3): 2.9% of control activity at 10uM
- AXL (AXL receptor tyrosine kinase): 14.0% of control activity at 10uM
- BMP2K (BMP2 inducible kinase): 1.2% of control activity at 10uM
- CAMK1D (calcium/calmodulin dependent protein kinase ID): 11.0% of control activity at 10uM
- CAMK2A (calcium/calmodulin dependent protein kinase II alpha): 0.7% of control activity at 10uM
- CAMK2B (calcium/calmodulin dependent protein kinase II beta): 1.4% of control activity at 10uM
- CAMK2D (calcium/calmodulin dependent protein kinase II delta): 2.5% of control activity at 10uM
- CAMK2G (calcium/calmodulin dependent protein kinase II gamma): 5.4% of control activity at 10uM
- CAMKK1 (calcium/calmodulin dependent protein kinase kinase 1): 2.4% of control activity at 10uM
- CAMKK2 (calcium/calmodulin dependent protein kinase kinase 2): 2.0% of control activity at 10uM
- CDC42BPA (CDC42 binding protein kinase alpha): 6.6% of control activity at 10uM
- CDC42BPB (CDC42 binding protein kinase beta): 1.0% of control activity at 10uM
- CDC42BPG (CDC42 binding protein kinase gamma): 0.8% of control activity at 10uM
- CDK14 (cyclin dependent kinase 14): 9.8% of control activity at 10uM
- CDK19 (cyclin dependent kinase 19): 0.5% of control activity at 10uM
- CDK7 (cyclin dependent kinase 7): 0.3% of control activity at 10uM
- CDK8 (cyclin dependent kinase 8): 9.6% of control activity at 10uM
- CDK9 (cyclin dependent kinase 9): 1.9% of control activity at 10uM
- CDKL2 (cyclin dependent kinase like 2): 5.2% of control activity at 10uM
- CHUK (component of inhibitor of nuclear factor kappa B kinase complex): 1.0% of control activity at 10uM
- CIT (citron rho-interacting serine/threonine kinase): 0.2% of control activity at 10uM
- CLK1 (CDC like kinase 1): 0.0% of control activity at 10uM
- CLK2 (CDC like kinase 2): 0.1% of control activity at 10uM
- CLK3 (CDC like kinase 3): 0.0% of control activity at 10uM
- CLK4 (CDC like kinase 4): 2.6% of control activity at 10uM
- CSNK1A1L (casein kinase 1 alpha 1 like): 11.0% of control activity at 10uM
- CSNK1D (casein kinase 1 delta): 3.6% of control activity at 10uM
- CSNK1E (casein kinase 1 epsilon): 0.1% of control activity at 10uM
- CSNK1G1 (casein kinase 1 gamma 1): 3.7% of control activity at 10uM
- CSNK1G2 (casein kinase 1 gamma 2): 0.7% of control activity at 10uM
- CSNK1G3 (casein kinase 1 gamma 3): 0.2% of control activity at 10uM
- CSNK2A2 (casein kinase 2 alpha 2): 13.0% of control activity at 10uM
- DAPK1 (death associated protein kinase 1): 2.2% of control activity at 10uM
- DAPK2 (death associated protein kinase 2): 1.3% of control activity at 10uM
- DAPK3 (death associated protein kinase 3): 2.3% of control activity at 10uM
- DCLK3 (doublecortin like kinase 3): 2.0% of control activity at 10uM
- DMPK (DM1 protein kinase): 0.8% of control activity at 10uM
- DYRK1B (dual specificity tyrosine phosphorylation regulated kinase 1B): 0.0% of control activity at 10uM
- FLT3 (fms related receptor tyrosine kinase 3): 3.8% of control activity at 10uM; 0.1% of control activity at 10uM; 0.2% of control activity at 10uM; 5.0% of control activity at 10uM
- GAK (cyclin G associated kinase): 8.1% of control activity at 10uM
- GSK3A (glycogen synthase kinase 3 alpha): 1.0% of control activity at 10uM
- GSK3B (glycogen synthase kinase 3 beta): 1.0% of control activity at 10uM
- HIPK1 (homeodomain interacting protein kinase 1): 0.1% of control activity at 10uM
- KIT (KIT proto-oncogene, receptor tyrosine kinase): 1.1% of control activity at 10uM
- LATS1 (large tumor suppressor kinase 1): 3.8% of control activity at 10uM
- LATS2 (large tumor suppressor kinase 2): 0.0% of control activity at 10uM
- MAP2K3 (mitogen-activated protein kinase kinase 3): 7.1% of control activity at 10uM
- MAP3K7 (mitogen-activated protein kinase kinase kinase 7): 3.2% of control activity at 10uM
- MAP4K2 (mitogen-activated protein kinase kinase kinase kinase 2): 8.8% of control activity at 10uM
- MAP4K3 (mitogen-activated protein kinase kinase kinase kinase 3): 9.5% of control activity at 10uM
- MAP4K4 (mitogen-activated protein kinase kinase kinase kinase 4): 2.2% of control activity at 10uM
- MAPK12 (mitogen-activated protein kinase 12): 15.0% of control activity at 10uM
- MAPK13 (mitogen-activated protein kinase 13): 4.4% of control activity at 10uM
- MAPK15 (mitogen-activated protein kinase 15): 0.0% of control activity at 10uM
- MARK2 (microtubule affinity regulating kinase 2): 13.0% of control activity at 10uM
- MARK3 (microtubule affinity regulating kinase 3): 9.4% of control activity at 10uM
- MELK (maternal embryonic leucine zipper kinase): 12.0% of control activity at 10uM
- MINK1 (misshapen like kinase 1): 6.2% of control activity at 10uM
- MKNK2 (MAPK interacting serine/threonine kinase 2): 13.0% of control activity at 10uM
- MYLK (myosin light chain kinase): 0.1% of control activity at 10uM
- MYLK4 (myosin light chain kinase family member 4): 3.0% of control activity at 10uM
- NUAK2 (NUAK family kinase 2): 1.9% of control activity at 10uM
- PAK1 (p21 (RAC1) activated kinase 1): 6.2% of control activity at 10uM
- PAK2 (p21 (RAC1) activated kinase 2): 4.6% of control activity at 10uM
- PAK4 (p21 (RAC1) activated kinase 4): 13.0% of control activity at 10uM
- PHKG1 (phosphorylase kinase catalytic subunit gamma 1): 8.0% of control activity at 10uM
- PIM1 (Pim-1 proto-oncogene, serine/threonine kinase): 0.4% of control activity at 10uM
- PIM2 (Pim-2 proto-oncogene, serine/threonine kinase): 1.2% of control activity at 10uM
- PIM3 (Pim-3 proto-oncogene, serine/threonine kinase): 0.8% of control activity at 10uM
- PIP4K2B (phosphatidylinositol-5-phosphate 4-kinase type 2 beta): 5.4% of control activity at 10uM
- PIP5K1A (phosphatidylinositol-4-phosphate 5-kinase type 1 alpha): 9.4% of control activity at 10uM
- PKN1 (protein kinase N1): 0.0% of control activity at 10uM
- PKN2 (protein kinase N2): 2.4% of control activity at 10uM
- PRKACA (protein kinase cAMP-activated catalytic subunit alpha): 0.9% of control activity at 10uM
- PRKACB (protein kinase cAMP-activated catalytic subunit beta): 0.5% of control activity at 10uM
- PRKCD (protein kinase C delta): 0.9% of control activity at 10uM
- PRKCE (protein kinase C epsilon): 0.0% of control activity at 10uM
- PRKCH (protein kinase C eta): 1.4% of control activity at 10uM
- PRKCQ (protein kinase C theta): 0.0% of control activity at 10uM
- PRKD1 (protein kinase D1): 2.0% of control activity at 10uM
- PRKD2 (protein kinase D2): 0.0% of control activity at 10uM
- PRKD3 (protein kinase D3): 1.6% of control activity at 10uM
- PRKG1 (protein kinase cGMP-dependent 1): 0.7% of control activity at 10uM
- PRKG2 (protein kinase cGMP-dependent 2): 5.7% of control activity at 10uM
- PRKX (protein kinase cAMP-dependent X-linked catalytic subunit): 12.0% of control activity at 10uM
- RET (ret proto-oncogene): 10.0% of control activity at 10uM; 12.0% of control activity at 10uM
- RIOK1 (RIO kinase 1): 2.8% of control activity at 10uM
- RIOK2 (RIO kinase 2): 6.2% of control activity at 10uM
- RIOK3 (RIO kinase 3): 2.7% of control activity at 10uM
- ROCK2 (Rho associated coiled-coil containing protein kinase 2): 0.0% of control activity at 10uM
- RPS6KA4 (ribosomal protein S6 kinase A4): 9.9% of control activity at 10uM
- RPS6KA5 (ribosomal protein S6 kinase A5): 11.0% of control activity at 10uM
- SLC12A7 (solute carrier family 12 member 7): 12.0% of control activity at 10uM
- SRPK3 (SRSF protein kinase 3): 1.0% of control activity at 10uM
- STK17A (serine/threonine kinase 17a): 5.4% of control activity at 10uM
- STK3 (serine/threonine kinase 3): 0.4% of control activity at 10uM
- STK33 (serine/threonine kinase 33): 2.6% of control activity at 10uM
- TAOK1 (TAO kinase 1): 0.1% of control activity at 10uM
- TAOK3 (TAO kinase 3): 0.1% of control activity at 10uM
- TNIK (TRAF2 and NCK interacting kinase): 3.2% of control activity at 10uM
- ULK2 (unc-51 like autophagy activating kinase 2): 12.0% of control activity at 10uM
